Organism: Sus scrofa
Source: Gene Ontology annotations
Aspect: biological process
Evidence codes: IEA electronic annotation

Genes annotated directly (1):
- DRD3 (dopamine receptor D3): involved in, IEA

GO term: behavioral response to cocaine
Any process that results in a change in the behavior of an organism as a result of a cocaine stimulus.
Identifier: GO:0048148
Synonyms: behavioural response to cocaine
Parent terms: is a adult behavior; part of response to cocaine
